# PD228864

Organism: Homo sapiens
Source: Probes & Drugs

Targets (6):
- MAPT (microtubule associated protein tau): biochemical pActivity 4.7
- ALDH1A1 (aldehyde dehydrogenase 1 family member A1): biochemical pActivity 5.45
- POLB (DNA polymerase beta): biochemical pActivity 5.1
- KDM4E (lysine demethylase 4E): biochemical pActivity 5.1
- MEN1 (menin 1): biochemical pActivity 4.75
- KMT2A (lysine methyltransferase 2A): biochemical pActivity 4.75
